Als Gene
Homo sapiens, Enrichr library Enrichr Users Contributed Lists 2020

Set type: gene lists contributed by users
Resource: https://maayanlab.cloud/Enrichr

Genes (782):
CT45A8, POLL, TBC1D10C, DPH3P1, FKBP2, TACR2, SLC2A10, PTPN7, LILRA3, NOL10, ITM2C, P2RX7, SEMA4B, ZBTB18, ARHGAP22, COL26A1, ZFP41, MTMR12, USP17L22, GRK6, LEFTY2, KLK1, PTRH1, SPAG8, MME,
PPCDC, ZDHHC7, LILRA4, USP17L5, GFRA4, CLEC18C, SERINC2, HVCN1, ZNF22, NPHP4, NLRP7, GPR17, DDX27, UNC93B1, FOXS1, MESP1, MCAM, SH3BGRL3, PDPK2P, ACSS2, BTBD2, TBC1D24, CDT1, FBXW12, LMNB2,
CT45A1, POU2F2, TRAF4, MRPL23, SLC39A9, REXO1, CTSB, PIEZO1, PSTPIP1, KRI1, LAPTM5, SPIB, HCN2, USP17L2, GUK1, TNFRSF1A, GINS2, USP17L24, TYROBP, GNAI2, SNX29, SH2B3, SLC22A8, TXNDC5, TGFB1,
PKD1L1, CDC42BPG, KLC1, MEF2D, BTC, SFSWAP, ZNF496, AHCY, PLEKHD1, SECISBP2L, EMC6, STOML1, GPRC5A, OR2T1, DGKZ, LYG2, PACS2, MED11, ZNF296, ST6GALNAC4, FES, SERPINB7, TSPAN32, ZNF878, NUDT22,
TAF1C, GPR55, NDUFB10, FRG2B, SYK, TRRAP, MIR26A2, SNAI3, HINT3, TMEM120A, SLC39A3, IQSEC1, HIRA, SCN9A, CD37, SHD, RPS6KA1, LY86, ZDHHC18, KRT5, RUFY4, CLTB, EFNA2, FAM53B, BCAT2,
ARL5C, NCF1C, RPA1, USP17L20, HPCAL1, WNT9A, TMEM8B, FOXD4L6, AP1M1, TRABD, RILPL2, DPH3, CEBPE, LILRA6, FCHSD2, RASA4, FGF22, ZBTB48, DLL4, LARGE2, WASH2P, USP17L26, PAGR1, CBFA2T3, TAGLN2,
TCFL5, TTC39A, PRKACA, RGS3, EPB41L1, GNA11, TREML2, ODC1, CCL1, BCL7A, TNFRSF10B, CLEC2D, ATXN7L1, GNA15, ARTN, PLA2G15, ARFGAP3, EFCAB10, ALPK2, SLC32A1, TUFT1, MOB3A, GPR37L1, TOM1, ENPP6,
CAMKV, COX8A, STAT5A, IFNAR1, TNFRSF10D, ZNF592, LILRB5, SLC9A8, CHADL, RORC, CFAP126, SMTNL1, CCDC57, SMIM3, PLD4, ISYNA1, GTF2IRD1, ULK1, TBC1D13, TNFAIP1, CLEC4C, SLC19A2, MIEF2, ARID3A, PRR7,
CLDN4, KCNJ12, TM4SF20, ALDH3B1, BRF1, PLXNB2, BMP2, SERPINB9, TBL2, IRF1, KCNJ18, CT45A6, CYBA, PUS1, KDM6B, SLC43A2, C2CD4C, CREBBP, SYCE1L, KLHL14, SEMA4D, UCP2, MEF2B, FMNL1, BSPRY,
RNF126, CCL22, KCNN3, ADGRG5, PANK4, GYPA, PARD6G, FA2H, ATP13A2, NEURL2, GP5, HCFC1R1, TNFRSF10A, USP17L4, TIPE1, XPO1, GPR132, DBNL, CNTROB, USP17L30, OR2W3, RRP7BP, SLCO4A1, UPK3A, DAPK2,
PDPK1, SLC38A1, CT45A7, SIVA1, IGSF23, PROX2, BAZ2A, FRG2, TMEM170A, USP17L13, EEF1A2, ADCK2, FBXO21, SLC12A3, CPT1A, KLHL33, DPEP3, FAIM2, PTBP1, RABL6, TLR9, NOTUM, N4BP3, RPF2, FOXD4,
KIAA1614, CD47, TNFRSF18, CD300LB, RRP7A, MYBPH, CTRB2, ZFAT, RASSF2, GGA2, POU6F2, USP17L10, ATP2B2, TMEM210, PRKCD, TRAPPC9, BCL3, TNIP1, SYT5, CCDC9, NPY, SLC12A7, ARFGEF2, FSTL3, FOXD4L1,
RIBC2, NKD2, FOXD4L4, TFAP2D, ANXA9, USP17L7, PRKCB, LRRC14B, ZBTB2, MUC20, ACSF3, SELENOT, SEC61B, TRIM56, RHOF, ARAP1, ACTR5, MAL2, MMP15, GYPE, TMEM250, TIMP2, TNFRSF13B, NLRP2, ARHGAP27,
GADD45B, AURKAIP1, DAP, MXD3, RGS14, AGXT, SIGLEC24P, AEBP1, MUC17, CST9LP1, SYNE2, SUN1, GTSF1L, DNM1L, NCF1B, MIR215, TNFSF9, TEX19, DGAT2, CST3, ERCC1, MRPL34, RASA4B, SLC43A3, USP17L21,
SNX9, FRG2C, DDX46, CLEC3B, TFEB, CST9, STARD5, USP17L15, OBP2B, AKT1, PGLS, LMX1A, CNPY3, NPC1, SLC7A6, CT45A10, ARMC9, C1QL3, ANKRD13D, SCT, AMIGO3, ADA, DEF8, KDM4B, AMPD3,
ASPRV1, HEBP2, GZMM, LILRA1, VASP, ANKLE2, MYL10, TSPYL2, TEX46, CLDN23, GPR142, GPR183, TREH, HSH2D, ADAMTS9, SYNE3, ALOX15, LRRN4, NUMBL, NPAS4, FOXD4L3, HYAL2, RAB11FIP1, WNT7B, IL17C,
USP17L25, TEX22, BARHL1, SLC47A2, BBS10, CREG1, INPPL1, TMEM63A, TIMM13, SDCBP2, NECTIN1, MARK2, RPS17, NHP2, LILRB1, JUND, GAS6, WASH3P, USP17L1, ATP8B2, CNDP2, BECN2, CT45A3, SACK1G, IPO5,
GPR35, RNF149, SLC47A1, MFSD2A, RASSF5, CLEC18A, MUC1, RASD1, MAP7D1, FAM178B, CMKLR1, MFSD12, CEL, P2RY6, TBX1, SLC15A4, PKN3, EEF2K, UGT1A3, CRYBB1, FOXO6, S100A6, LDAH, MMP17, PDP2,
S100A2, MFNG, NKX6-2, TOX2, DSN1, CLEC18B, GSE1, DFFB, SPIC, ATG101, NECTIN2, GAS7, ISG20, GZMB, BTBD19, FMNL3, LRFN4, LRRC37B, LILRA2, ALG1L2, KHK, LRRC37A, MAPK11, SLC35F3, LILRB2,
CT45A5, SP7, ZNF880, PTPRS, SH3GLB2, MIR339, E2F2, CST9L, TUBB4A, CTRB1, SUSD3, UBALD2, KLHL26, ARID3B, NUP98, LRRC37A3, LAT2, ORAI2, CCDC40, TRIM50, ADORA3, EXOC2, STAG3, IL15RA, CNIH2,
ZC3H18, CDKN1A, RAB15, STIP1, ELFN2, REPIN1, MTMR1, TTC24, CHID1, WNT10A, USP17L29, SNN, NFATC3, MSRB1, EXOC3L4, TM6SF1, FUT7, RAB42, SLC35E2B, CA11, NOC4L, CISH, PLIN3, LY9, PEX26,
NOS3, STAT3, CIDEB, GYPB, NEK2, RBM38, PTPRCAP, PPP6R1, LRRC25, EDC4, ZFYVE26, SLC26A11, POMT1, EHD1, KRT80, RAC2, DERL3, TPCN1, JAG2, PALD1, SERPINF1, FIGNL2, NBEAL1, CT45A9, MIR3154,
GFI1, USP17L11, DRC10, PIK3R5, SLC38A12, POLR3D, TNNI2, RHBDF2, HS6ST1, CD44, TRIM8, ZBP1, KDM1B, TNFRSF10C, SBF1, ETV5, CSGALNACT1, TMPRSS13, BORCS8-MEF2B, MRNIP, SH3BP5, A4GALT, KAZALD1, OSGIN1, IRF5,
CCDC88B, RASSF9, CBARP, FOXD4L5, PTP4A3, PLEC, ADAD2, R3HDM4, KATNB1, SLC48A1, USP17L27, USP17L19, INSRR, TUBB, HDAC7, MFSD6L, FGF17, RNF166, INPP5A, ANTXRL, MCM6, CT45A2, FAM167B, TMEM243, KCTD5,
SIGLECL1, SLC27A3, CIRBP, FNDC9, CLDN9, HRNR, TMEM86A, MAP1A, RAB20, NFATC4, PYGM, ARL4C, EPHA2, MOB3C, CDH17, EQTN, RELT, FOXN2, PMEPA1, SBNO2, RASGRP2, USP17L17, SELENOS, ADAM11, ABHD16B,
NFATC2IP, PRG2, AP1S3, PIK3AP1, CD300LD, USP17L3, KLF16, MAVS, CXCR4, TSPAN17, CDPF1, NPPB, RPL19, CXXC5, IL17A, STAB2, CR1L, WDR81, DISP2, LRRC37A2, CBFA2T2, KCNK7, SLC6A3, HELZ2, PLA2G5,
AP1M2, KIAA2013, SLC4A8, SLC6A19, RIN3, USP17L8, DDN, LINGO3, SH2D7, ELL, UGT1A5, CR1, PLTP, FAM167A, TPD52L2, RIPOR2, SIGLEC1, ST3GAL2, CYP2W1, CRYAA, CCDC183, MPEG1, SNX29P2, WASH6P, MROH6,
UTF1, INTS1, RGS7, PARK7, PLEKHG3, CALY, SH3TC1, USP17L28, IL4R, JAZF1, TUBA8, MAPKAPK2, IQCE, SPEG, HNRNPUL1, FGR, ATP8B1, OBP2A, GRHPR, ANXA11, FGD3, DENND4B, ADPRHL1, WASHC1, MAP2K3,
SRC, IGFBP4, PABPN1L, PLP2, USP17L12, NOTCH4, LTBP3, RXFP4, PTGIR, ACOT7, NOS1AP, CD14, USP17L6P, MFN2, TIGIT, SH3BP2, MIR671, ARL3, RBM28, ABHD15, GZMH, TRIM72, TCF23, CD320, SFRP5,
PTCRA, HRH2, MBTPS1, TBL1XR1, ADORA2A, CDYL, CYTH4, USP17L18, CUL1, CUEDC1, TSHR, MMP23B, LIME1, GPHN, CBX4, SPRN, NEK6, TPGS1, PPP1R15A, ARRDC5, FADD, KCNAB3, S100A16, CD40, SYNGR2,
WASH4P, CEP295NL, FEZ2, TRMT61A, SLC35E2A, INF2, MIR23A, NDUFAF3, LAMA5, ALG1, TPCN2, CARD9, MFAP4, STMN3, LFNG, FLOT1, RNF122, FAM3B, ELF3, SERPINE1, CHST8, URAHP, KBTBD13, PPIL3, LY6G6E,
NCF1, POLG, SLITRK5, ZMYM2, TSHB, UGT1A4, BLK
